# PMC7471622-mmc5.xlsx-down Wih Age NB adult-Unnamed 7

Organism: Homo sapiens
Source: Enrichr library Rummagene signatures
Set type: gene sets mined from supplementary tables of open-access papers
Resource: https://rummagene.com/

Labelled down (44):
TFPI2, LAMA2, TNC, TAGLN, LAMC2, LAMA3, ITGA5, PLOD1, CXCL2, COL16A1, CAPG, PDLIM4, RHOB, TNFRSF11B, TGM2, CALU, PRSS2, MEST, SCG2, ITGA2, PRSS1, WNT5A, COL5A1, COL1A2, EMP3,
MGP, PPIB, CXCL1, SERPINH1, PRSS3, ITGB1, CXCL6, PRSS3P2, FAP, TNFAIP3, FLNA, RGS4, LUM, THBS2, NOTCH2, ACTA2, CXCL3, CD44, CXCL5

Study: PMC7471622
